# glomerulosclerosis

Organism: Drosophila melanogaster
Source: Alliance of Genome Resources disease annotations
Evidence codes: IEA electronic annotation

A glomerulonephritis that is characterized by hardening of the glomerulus in the kidney.

Associated genes (4):
- Acer (Angiotensin-converting enzyme-related): implicated via orthology, IEA based on Ace (Rno)
- Ance (Angiotensin converting enzyme): implicated via orthology, IEA based on Ace (Rno)
- Shc (SHC-adaptor protein): implicated via orthology, IEA based on Shc1 (Rno)
- Spn28Dc (Serpin 28Dc): marker via orthology, IEA based on Serpine1 (Rno)

Further genes annotated to more specific terms (48):
- Spn47C (Serpin 47C)
- scra (scraps)
- CG5665 (uncharacterized protein)
- Csas (CMP-sialic acid synthase)
- CG13282 (uncharacterized protein)
- Spn55B (Serpin 55B)
- Spn42Dd (Serpin 42Dd)
- sv (shaven)
- LpR1 (Lipophorin receptor 1)
- CanA-14F (Calcineurin A at 14F)
- form3 (formin 3)
- Spn53F (Serpin 53F)
- Sec6 (Secretory 6)
- nec (necrotic)
- CG30183 (uncharacterized protein)
- l(2)efl (lethal (2) essential for life)
- Spn38F (Serpin 38F)
- Spn28B (Serpin 28B)
- Spn27A (Serpin 27A)
- Spn42Dc (Serpin 42Dc)
- Arp3 (Actin-related protein 3)
- Su(var)2-10 (Suppressor of variegation 2-10)
- Actn (alpha actinin)
- CG18258 (uncharacterized protein)
- CG5162 (uncharacterized protein)
- Spn28F (Serpin 28F)
- Tmem63 (Transmembrane protein 63)
- CanA1 (Calcineurin A1)
- hh (hedgehog)
- Spn28Da (Serpin 28Da)
- CG13133 (uncharacterized protein)
- Spn88Ea (Serpin 88Ea)
- Spn31A (Serpin 31A)
- Kdm3 (Lysine demethylase 3)
- CG10163 (uncharacterized protein)
- crb (crumbs)
- LpR2 (Lipophorin receptor 2)
- CG18641 (uncharacterized protein)
- Spn43Aa (Serpin 43Aa)
- Spn88Eb (Serpin 88Eb)
- CG42540 (uncharacterized protein)
- AnxB9 (Annexin B9)
- Pp2B-14D (Protein phosphatase 2B at 14D)
- CG6431 (uncharacterized protein)
- CG4461 (uncharacterized protein)
- cindr (CIN85 and CD2AP related)
- CG34448 (uncharacterized protein)
- RapGAP1 (Rap GTPase activating protein 1)

Identifier: DOID:0050851
Parent terms: is a renal fibrosis; is a glomerulonephritis
Child terms with annotated genes: focal segmental glomerulosclerosis (51)
